negative regulation of type i interferon production
Homo sapiens, Harmonizome dataset GO Biological Process Annotations

Any process that stops, prevents, or reduces the frequency, rate, or extent of type I interferon production. Type I interferons include the interferon-alpha, beta, delta, episilon, zeta, kappa, tau, and omega gene families. (Gene Ontology, GO_0032480)

Link: http://amigo.geneontology.org/amigo/term/GO:0032480
Set type: biological process
Association: gene-biological process associations from curated gene annotations
Measurement: association by literature curation

Genes (41):
- ACOD1 (aconitate decarboxylase 1)
- ATG12 (autophagy related 12)
- ATG5 (autophagy related 5)
- CACTIN (cactin, spliceosome C complex subunit)
- CYLD (CYLD lysine 63 deubiquitinase)
- DHX58 (DExH-box helicase 58)
- HERC5 (HECT and RLD domain containing E3 ubiquitin protein ligase 5)
- IFIH1 (interferon induced with helicase C domain 1)
- IFT54 (intraflagellar transport 54)
- IKBKE (inhibitor of nuclear factor kappa B kinase subunit epsilon)
- IL10 (interleukin 10)
- IRF3 (interferon regulatory factor 3)
- ISG15 (ISG15 ubiquitin like modifier)
- ITCH (itchy E3 ubiquitin protein ligase)
- LILRB1 (leukocyte immunoglobulin like receptor B1)
- MAVS (mitochondrial antiviral signaling protein)
- NLRC5 (NLR family CARD domain containing 5)
- NLRX1 (NLR family member X1)
- OTUD5 (OTU deubiquitinase 5)
- PCBP2 (poly(rC) binding protein 2)
- PELI3 (pellino E3 ubiquitin protein ligase family member 3)
- PIN1 (peptidylprolyl cis/trans isomerase, NIMA-interacting 1)
- PPM1B (protein phosphatase, Mg2+/Mn2+ dependent 1B)
- PYCARD (PYD and CARD domain containing)
- REL (REL proto-oncogene, NF-kB subunit)
- RELB (RELB proto-oncogene, NF-kB subunit)
- RIGI (RNA sensor RIG-I)
- RNF125 (ring finger protein 125)
- RNF135 (ring finger protein 135)
- RPS27A (ribosomal protein S27a)
- TAX1BP1 (Tax1 binding protein 1)
- TBK1 (TANK binding kinase 1)
- TNFAIP3 (TNF alpha induced protein 3)
- TRAF3 (TNF receptor associated factor 3)
- TRIM25 (tripartite motif containing 25)
- UBA52 (ubiquitin A-52 residue ribosomal protein fusion product 1)
- UBA7 (ubiquitin like modifier activating enzyme 7)
- UBB (ubiquitin B)
- UBC (ubiquitin C)
- UBE2D3 (ubiquitin conjugating enzyme E2 D3)
- UBE2L6 (ubiquitin conjugating enzyme E2 L6)
